Organism: Homo sapiens
Source: Enrichr library Rare Diseases AutoRIF Gene Lists
Set type: genes associated with a disease
Resource: https://amp.pharm.mssm.edu/geneshot/

Genes (12):
ABHD12, AGK, CHKB, CYP2U1, DDHD1, DDHD2, DGKE, PCYT1A, PNPLA6, PTDSS1, SERAC1, TAFAZZIN

Set: Spondylometaphyseal dysplasia with cone-rod dystrophy
